# Nasu-Hakola disease

Organism: Homo sapiens
Source: Rat Genome Database disease ontology annotations
Evidence codes: EXP inferred from experiment; IAGP association of genotype and phenotype; ISS sequence or structural similarity

A syndrome that is characterized by progressive presenile dementia and recurrent bone fractures due to polycystic osseous lesions of the lower and upper extremities that has material basis in homozygous mutation in the TYRO protein tyrosine kinase binding protein (TYROBP) gene on chromosome 19q13 or homozygous mutation in the triggering receptor expressed on myeloid cells 2 (TREM2) gene on chromosome 6p21.

Genes annotated directly (2):
- TREM2 (triggering receptor expressed on myeloid cells 2): EXP from CTD; IAGP from ClinVar; IAGP from ClinVar PMID:12925681; 6 more
- TYROBP (transmembrane immune signaling adaptor TYROBP): EXP from CTD PMID:17430113; IAGP from ClinVar; IAGP from OMIM; 7 more

Identifier: DOID:0090112
Synonyms: brain-bone-fat disease; NHD; PLO-SL; PLOSL; PLOSL1; polycystic lipomembranous osteodysplasia with sclerosing leukoencephalopathy
Parent terms: is a syndrome; is a subacute sclerosing panencephalitis; is a Polycystic Lipomembranous Osteodysplasia with Sclerosing Leukoencephaly
